Organism: Xenopus laevis
Source: Alliance of Genome Resources disease annotations
Evidence codes: IEA electronic annotation

Associated genes (1):
- syne2.L (spectrin repeat containing, nuclear envelope 2 L homeolog): implicated via orthology, IEA based on SYNE2 (Hsa)

Disease: autosomal dominant Emery-Dreifuss muscular dystrophy 5
An Emery-Dreifuss muscular dystrophy that has material basis in an autosomal dominant mutation of the SYNE2 gene on chromosome 14q23.2.
Identifier: DOID:0070250
Synonyms: EDMD5; Emery-Dreifuss muscular dystrophy 5; SYNE2-related condition
Parent terms: is a autosomal dominant disease; is a Emery-Dreifuss muscular dystrophy
